Organism: Homo sapiens
Source: Harmonizome dataset GDSC Cell Line Gene Expression Profiles
Set type: cell line
Association: gene-cell line associations by differential expression of gene across cell lines
Measurement: gene expression by microarray

High expression (556):
NDUFA13, TFRC, TM9SF4, AGO1, TECR, SPAG4, SSR2, BUD23, PDIA2, TKFC, GCDH, DDOST, CCR10, CNDP2, DNAAF1, PIM2, KLHDC4, PBXIP1, GAA, UPF3A, LMAN2, PRDX4, MGAT1, CCDC88C, P4HB,
ZDHHC24, HSF4, OPLAH, DPM3, TENT5C, AIM2, PGK1, CGREF1, PRSS21, TOR3A, CCR2, CHRD, CTAG2, PDIA6, ADPGK, SPINK2, NOMO2, NARF, TMEM147, G6PC1, GYG1, MC1R, DDI2, CHST12, ABHD14A,
FOXH1, ZBTB40, ELL, LTK, SOHLH2, WARS1, VKORC1, BMP8B, CIAPIN1, HLA-C, SELPLG, SSR4, CD4, TKTL1, GRK6, CLCN2, CD81, GPAA1, RPN2, THPO, DUS2, CUTA, ZNF593, ATP13A1, CALR,
TUFM, MED16, TIMM17B, CD320, GNAS, ARPC5L, CD160, FLT3LG, INSL6, FBXL8, SDF2L1, PRDM1, EFHC2, UBIAD1, APBA2, GALR2, PSMB4, FTL, JPH3, ULK4, B4GALT3, DDX24, IGFLR1, MEF2D, LRPAP1,
KATNB1, RSPH14, COX10, SLC9A5, FKBP11, SPSB1, BRF1, SERP1, ITPK1, ALG3, ZNF580, DNAAF5, MTF1, STRADA, MOGS, INSL3, JMJD4, SND1, UBB, ATP5MG, ISG20, ANKRD55, IDH2, DCPS, DHDDS,
TYRO3, FAM106A, FKBP2, GPR171, PPCDC, PYCR1, SNHG14, JUN, SPCS3, IRF4, PLA2G2E, CHPF2, COX4I1, JTB, RPS19, HSD17B10, RABAC1, ST6GALNAC4, GRINA, VARS1, DERL1, IPO13, ABHD8, LGMN, ARSB,
GFUS, TOR1AIP2, GTF3C1, PRMT7, LGTN, PSMB10, AMPD1, IL6R, TAPBP, SCAMP2, COX7C, PSMB1, DUS1L, CD28, MATN1, PPP6R2, ZNF764, VOPP1, NOCT, PTP4A3, NDUFB11, FASN, GPN2, MAPKAPK2, IGF1,
ITGB7, TXLNA, JCHAIN, ARSA, ARF1, IGHG1, IRF2, LDLRAP1, OAZ1, SLC39A4, RPS4X, RPS14, ATP6V0E1, NUCB1, PPIE, CHIT1, SSBP3, ASB7, TXNDC5, TIMM8B, GFER, FHL3, NDUFB8, LDHAL6B, DNASE2,
TRAF3, STARD8, RGS16, TMED9, EDEM2, MAP4K1, AP5Z1, MSRB1, TICAM1, CNPY2, PCDHA5, PIK3CG, WNT10B, BRDT, ABCF3, COX6B1, PAX5, TAP1, LAG3, P4HTM, BTG4, IL18RAP, EHBP1L1, RPS16, MRPL52,
IFNAR2, NCSTN, NFX1, UROD, ZBTB17, IL6ST, HPSE2, PPFIA3, FOXJ1, RPLP1, DOK2, POU1F1, GSTM2, IL2RB, MFNG, KIAA0513, HECTD3, VRK3, TMEM59, LINS1, RORA, GUCY2D, SLC10A3, RPS11, RAB40C,
UQCRH, ATP8B2, APRT, HLA-E, PHKA1, BTG2, TUBA4B, ARAF, ATP5F1A, UBA52, ACADS, USP2, LDHA, MBTPS1, PABPC4, POU2AF1, EIF1, PREB, TRIB1, ZDHHC14, NYX, CCDC85B, INTS1, WHRN, FPGS,
RPLP0, RPS27, ABCA7, AGRP, PDIA5, SBNO2, ABCB11, IL10, SSX5, PLAC1, UQCR11, TBX21, PDE1B, HGFAC, MAN2B1, SMPD3, SSR1, BOLA1, SND1-IT1, HLA-B, UBE2O, FES, COASY, SLC25A44, MED25,
PMFBP1, PRKACA, SLC11A1, DAZAP1, SOX21, CNKSR1, MYCBP, LAX1, PPIB, PKIG, UXT, CAMKK2, KLF8, RPS21, PIEZO1, AP3D1, CBX6, INPP4A, ITIH4, RPN1, HSPA8, RPS12, P2RX5, SRM, POLR1C,
USP48, CACNG1, BCKDK, CPNE6, AAK1, PEX16, RPL28, MAPKBP1, RPS23, SQLE, ATP5F1D, TNN, ADH1B, PLA2G1B, CENPT, TMBIM6, RPL27A, TSSK2, PAGE1, GP1BB, PHKG2, ZNF276, HYAL3, ATP6V0D1, FBP1,
ZNF586, EXOSC4, OGFOD1, RPS13, ST8SIA2, VAPA, ABHD17A, MANF, MELTF, BMP8A, ARAP1, TBX10, LEP, SPCS1, CD2BP2, SERGEF, HEATR3, CASP10, MCL1, MYBPC3, PGPEP1, TYK2, ERN1, COL6A3, MSTO1,
ATF6, FAHD2A, CRYAA, GLDC, APOA2, SPO11, XPO6, ANKMY1, RNF34, JPT1, SDF4, PCDHGA3, GPATCH2, EXOSC1, COPA, AQP3, GNL3L, SEC11A, ERMAP, CYBA, DLEU1, LARP1, NPM1, PRKACG, HUWE1,
ZFR2, PYY2, TMED3, SUB1, KDELR1, GSTM1, HHLA1, TXN2, ME3, GALK1, UBE2G1, SREBF2, HPCAL4, CALCR, MYBBP1A, CD207, MYO3A, AOC3, PCDHGA11, TMPRSS6, RPS29, GATM, FAU, GBP2, POU3F4,
FHIT, CFL1, IRF3, CXCL13, WNT11, PACS2, NLRX1, SETD1A, CYP2A6, PRDX2, CANX, NAGA, PRKCSH, HDHD3, TMEM94, PLA2G2D, RPL18, SLC2A11, PAQR6, CHFR, SPTB, QTGAL, TENT2, HSP90AA1, BMX,
GPR45, MYH15, TSNAXIP1, CABIN1, ZNF747, RPS2, CLCA1, FNDC3B, CD247, PCOLCE2, LRRC41, GGA3, FOLR1, TPT1, ZNF512B, HCG26, TTTY2, RGN, ESS2, SF3B5, RXYLT1, GEMIN8, TOP3A, CRYBA4, ARHGAP10,
RPS20, STX17, ICAM2, RNF126P1, PLAAT2, ATF5, PRG1, ZBTB32, DEFB126, NCDN, SIDT2, NDUFS5, ADGRD2, NAA40, RCN3, ACTL8, KIR2DL1, TPTE, CRHR2, SIRT7, NENF, CCR3, SSX3, GGA1, CHRNB2,
OS9, ADGRE3, RPL15, ATOX1, SIGMAR1, CTSA, ATRNL1, NUP210, CNGB3, KARS1, TRADD, ADAM2, ITPKA, ALLC, TMEM121, TCIRG1, LAMP2, TRPM2, NDUFB1, GRWD1, CCKAR, HSPA1A, LONP1, NPY2R, EIF2AK3,
CIRBP, EDDM3B, CHPF, DDX17, DDX19A, PRF1, TUBA3C, TMCC2, WDTC1, TIMM10B, DKFZP434A062, EDA, SLC10A2, ARID3A, AGA, PDK1, OCEL1, UPF2, BST2, STIMATE, APOM, EMP3, RPL8, SIL1, SH2D2A,
BCR, MPG, FOXK2, PHC3, TM6SF2, GABRG3

Low expression (253):
MAPK1, CDV3, AGO2, CENPQ, IFNGR2, RUFY2, SEPTIN9, GSE1, NCK1, DIP, UBE2W, YAF2, CUX1, BRD3, LITAF, CUL4A, ATP1B1, NUP107, ABCA2, CYTH2, ZNF629, CCT5, ECT2, GTF2I, VEZF1,
ADAM9, RAD54B, PIK3CB, HK1, MTFR1, ZFHX3, MFHAS1, LAPTM4B, DEK, FADS1, CWC25, BRWD1, KIFBP, SLC38A2, RIPOR1, TTC33, CAPN7, SPDL1, MAP4K4, CD82, LAMC1, RTN3, SPRED2, GGPS1, FASLG,
TAF6L, PPP2CB, CRBN, TBC1D4, ICE1, MSRA, SNN, SUV39H2, RALB, GET1, SPAG9, TOPBP1, INPP5A, KLF6, GAS2L1, PPP1CB, REV1, PADI1, BCL2L2, MANSC1, ARHGAP17, CTSB, OSGEPL1, CHMP1B, KIF5B,
ZMYM1, ORC4, CETN3, MRPL13, CCSER2, CLDND1, RINT1, TBXA2R, CCT4, OSBPL10, RRN3, CKS1B, CILK1, ARHGAP32, PBX3, PRR5, PSRC1, SLBP, HP, RAD51B, GLO1, CD9, FBXO3, SAV1, WASHC4,
CDK2AP1, PRMT2, PIKFYVE, MICAL3, CUL3, H2AZ2, ARL6IP1, NBL1, GNA11, GIT2, SPRY2, RNF216, IFIT5, FADS3, YWHAQ, DENND5A, SKIC3, ARHGAP29, SPC25, ZDHHC6, ZSCAN31, PLXNA3, HNRNPH3, EFL1, TAB2,
GPX4, H1-0, CBLL1, LSM4, EGFR, TRIO, VPS4B, SOCS5, GTF3C4, SAMD4A, NFIC, GLRX3, PRRC2B, IBTK, OSBPL11, MTREX, POU4F1, ACSL1, LAMA5, TBC1D8, TUBB2A, TENT4A, SMC3, BCAM, NPDC1,
MXRA7, SYNCRIP, CUL4B, LGALS3BP, IFNAR1, RHEB, FNBP1L, CLIP2, RAD21, HSPG2, COX11, DDX50, CDC73, CALM2, PRKX, FOXN2, SMC6, SUMO1, STAU2, FAM32A, TMEM51, XPO1, PFDN4, BCL2L13, FBXW2,
FTH1, PTTG1IP, SORBS1, TNFRSF25, SLC12A7, TLCD3A, ABLIM1, ETS2, ZFYVE21, CYP3A4, SMARCA1, ZCCHC2, SDHD, VPS37B, NOD1, SCYL2, DYNC1I2, NUP160, H2BC9, CCNG2, RAB6A, ACVR1B, UBR2, SEPTIN7, UGP2,
MGC12488, RIT1, USP6NL, DCK, TJP2, MTERF1, SC5D, PSME4, HES1, GCC1, PIMREG, TNFRSF1A, CHD1, SMC2, RAB9A, BBS10, MYO1B, SLC26A4, DEGS1, ZWILCH, GPBP1L1, PPP6R3, CNOT8, PPP1R26, TWF1,
SORT1, ITM2C, H2AZ1, CDC23, ING1, MRC2, CBX1, CEP170B, DPY19L4, CEND1, MSH2, ZNF227, SLC5A5, SERPINB6, PAIP1, METAP2, CDKN3, ADCY9, RBM39, PKN2, GMPS, ACKR5, NFE2L2, HEY1, PITPNM1,
ERLIN1, CEP57, VAV3

Set: A3-KAW
